Gene list: PMC3669416-pone.0064838.s001.xls-mHTT-PGR PGR
Species: Homo sapiens
Database: Enrichr library Rummagene transcription factors
Study: PMC3669416
Set type: gene sets mined from supplementary tables of open-access papers
Resource: https://rummagene.com/

Genes (467):
ABCA1 ABL1 AIFM1 AKT1 APC APTX AR ARHGAP29 ARHGDIA ARL15 ARL3 ARR3 ARRB2 ASF1A ATF4 ATF7IP ATM ATR ATXN7 AURKB BABAM2 BAG1 BANF1 BAZ1A BCL2
BCL2L1 BCL6 BCOR BIRC2 BRCA1 BRCA2 BTRC CALM1 CAMK2A CARM1 CASP2 CASP3 CASP7 CASP8AP2 CASP9 CBL CBLC CBX5 CBX8 CCDC14 CCNA2 CCND3 CCT5 CD4 CD99
CDC20 CDC37 CDC42 CDC73 CDH1 CDK1 CDK2 CDK4 CDK9 CDKN1A CDKN2A CEBPZ CFAP263 CFLAR CHAF1A CHD3 CHD4 CLINT1 CLU CMYA5 CPSF6 CREB1 CREBBP CSK CSN2
CSNK2A1 CSNK2A2 CSNK2A3 CSNK2B CTBP1 CTNNB1 CUL1 DACH1 DAXX DCTN1 DDB2 DDX17 DDX21 DNAJB1 DNM1 DNMT3B DOT1L DRAP1 DVL1 DVL1P1 DVL2 E2F1 E2F3 E2F4 EEF1A1
EEF1A1P5 EEF1G EEF2 EGFR EHMT2 EIF3B EIF6 ELL EMD EP300 ERCC3 ESR1 ETS1 EWSR1 EZH2 FADD FANCC FASLG FEZ1 FOXO4 GABPA GAPDH GATA3 GATA4 GIT1
GRB2 GRIP1 GSK3B GSTP1 GTF2B GTF2E2 GTF2F1 GTF2F2 GTF2H1 GTF3C3 GTF3C4 H1-2 H2AC20 H2AX HAP1 HCFC1 HDAC1 HDAC2 HDAC3 HDAC4 HDAC5 HDAC7 HDGF HES6 HIC1
HIPK2 HMGA1 HMGB1 HNF4A HNRNPK HOXB1 HSF1 HSP90AA1 HSP90AA4P HSPA1A HSPA1L HSPA4 HSPA8 ID2 IGF1R IKBKG IKZF4 IMMT ING2 ING5 INSIG2 IRF1 JUNB KANSL1 KAT2A
KAT2B KAT5 KCTD17 KDM5C KHDRBS1 KIF1B KLF5 KMT2A KPNA2 KPNB1 LAMTOR5 LIG4 LMO4 LRPPRC MAGED1 MAP3K14 MAPK1 MAPK14 MAPK8 MAPKAP1 MBD3 MCM2 MDC1 MDM2 MED21
MGMT MLF1 MLLT1 MORF4L1 MORF4L2 MRE11 MSH6 MSN MTA2 MXD1 MYOD1 NBN NCOA1 NCOA3 NCOA6 NCOR1 NCOR2 NDRG1 NEDD8 NFKB1 NFKB2 NFKBIA NFYA NFYB NFYC
NKX2-1 NKX3-2 NLK NLRP1 NONO NPM1 NR0B2 NR1H4 NR2E1 NR3C1 NR4A1 NTRK1 NUP98 OGT OTUB1 OTUD1 PACSIN1 PACSIN3 PAFAH1B3 PAK1 PAPOLA PARP1 PCBD1 PCK1 PCNA
PDGFRB PDPK1 PDPK2P PEA15 PIK3CA PIN1 PLCG1 PLD2 PML PNRC2 POLR2B POT1 POU2F1 POU5F1 POU5F1B PPARG PPARGC1A PPP1CA PRAM1 PRKCA PRKCD PRKN PRMT1 PRPF40A PRR5
PSEN1 PSMA3 PSMC2 PSMC5 PSMD2 PSMD4 PTEN RAD1 RAD23A RAD51 RALB RALGDS RAN RANBP2 RAP1A RARA RASA1 RASD2 RB1 RB1CC1 RBBP4 RBBP7 RBM39 RBPJ RELA
RELB REST RGS2 RIPK1 RNF41 RPA1 RPA2 RPL22 RPL26 RPL26L1 RPL35A RPP14 RPS25 RPS4X RPS6KA1 RPS6KA3 RPS8 RUNX1 RUNX1T1 RUVBL2 RXRA RYBP S100B SAP130 SAP30
SAT1 SEH1L SERPINH1 SERTAD1 SET SETD7 SETDB1 SETSIP SF1 SFPQ SH3GL2 SH3GL3 SIN3A SIN3B SIRT1 SKP2 SMAD1 SMAD2 SMAD4 SMARCA2 SMARCA4 SMARCA5 SMARCAD1 SMARCB1 SMARCC1
SMARCC2 SMARCD2 SMARCE1 SMC1A SMC3 SMN1 SMN2 SNCA SND1 SNIP1 SNRPN SNURF SNW1 SP1 SPIB SPTBN1 SQSTM1 SRC SREBF1 SRF SRP14 SRRM1 SRRM2 STAT2 STIP1
STUB1 SUB1 SUMO1 SUMO2 SUMO3 SUPT7L SUV39H1 SUZ12 SYK TAB2 TADA2A TADA3 TAF10 TAF12 TAF13 TAF1A TAF1D TAF4 TAF5 TAF5L TAF6 TAF8 TAF9 TAL1 TBK1
TBP TBPL2 TCEA1 TCF12 TCF4 TCF7L2 TELO2 TEP1 TERF1 TERF2 TFCP2 THRA THRB TK1 TLE1 TMPO TNFAIP3 TNFRSF10A TNFRSF10B TNFRSF10C TNFRSF10D TNFRSF1A TNIP2 TOP1 TP53
TP73 TRADD TRAF1 TRIM27 TTK TUBA1A UBC UBE2I UBE2J1 UBE2L3 UBE2L5 UBE2N UBE2NL UBE3A UBQLN1 UBR5 UBTF UHRF2 UIMC1 UNC119 USF1 USP11 USP42 USP7 UTP14A
UTP14C VAV1 VDR VHL VIM WDR48 WWOX XRCC4 XRCC5 XRCC6 YWHAQ YWHAZ ZBTB16 ZBTB7A ZHX1 ZMYM2 ZMYND11
